Organism: Homo sapiens
Source: miEAA, miRPathDB GO Biological process mature

microRNAs (1):
- hsa-miR-451a

microRNA set: macrophage migration
